GO term: UTP:glucose-1-phosphate uridylyltransferase activity
Species: Canis lupus familiaris
Database: Gene Ontology annotations
Description: Catalysis of the reaction: alpha-D-glucose 1-phosphate + UTP = diphosphate + UDP-D-glucose.
Identifier: GO:0003983
Parent terms: is a UTP-monosaccharide-1-phosphate uridylyltransferase activity
Aspect: molecular function
Evidence codes: IBA biological aspect of ancestor; IEA electronic annotation

Genes annotated directly (1):
- UGP2 (UDP-glucose pyrophosphorylase 2): enables, IEA; IBA
